GO0016790 thiolester hydrolase activity
Mus musculus, miEAA, miRWalk GO mature

microRNAs (2):
mmu-miR-7b-5p mmu-miR-17-5p
